leukotriene D4
Homo sapiens, DSigDB

Evidence: PubChem bioassay activity

Targets (1):
- RGS4 (regulator of G protein signaling 4): Potency 26.6795 uM
